positive regulation of acute inflammatory response
Mus musculus, miEAA, miRPathDB GO Biological process mature

microRNAs (6):
mmu-miR-148a-3p, mmu-miR-148b-3p, mmu-miR-152-3p, mmu-miR-1960, mmu-miR-378a-3p, mmu-miR-509-5p
